Set: MEF2A 21415370 ChIP-Seq HL-1 Mouse
Species: Mus musculus
Database: Enrichr library ChEA 2022
Study: PMID:21415370
Set type: target genes near binding peaks of a transcription factor in ChIP experiments
Resource: https://maayanlab.cloud/chea3/

Genes (691):
Abca3, Abcb8, Ablim2, Actr1a, Actr3, Adam19, Adam9, Adamts1, Adamts5, Add3, Adi1, Adk, Adm, Adora3, Afap1, Ahsa1, Akap6, Akr1d1, Aloxe3, Anapc5, Angptl6, Ank3, Ankrd1, Ankrd10, Ankrd11, Ankrd13a,
Ankrd23, Ankrd40, Anxa10, Anxa11, Ap1s3, Ap3m2, Aplp2, Apob, App, Arhgap10, Arhgap5, Arhgef1, Arhgef7, Arid1a, Arid1b, Arl4a, Arl6ip5, Arl8a, Armc8, Arpc4, Asb6, Asb8, Aspm, Asprv1, Atad2,
Atad2b, Atf6, Atg7, Atp10a, Atp1a1, Atp2a2, Atxn2, Atxn2l, Atxn7l1, Aurkb, Auts2, B4galt3, B4galt7, B9d2, Baalc, Bambi, Banp, Barhl1, Barx2, Bcap29, Bckdk, Bcl6, Bmpr2, Bms1, Bptf,
Btbd10, Btg2, C1ql4, Cacna2d1, Cacna2d3, Cacnb2, Cad, Cage1, Cald1, Calm1, Calm3, Camk2g, Capn1, Capn9, Caskin1, Cav1, Cblb, Cbll1, Ccdc110, Ccdc59, Ccdc88a, Ccl20, Ccng2, Ccnt2, Cd47,
Cdh13, Cdh16, Cdh2, Cdh20, Cdipt, Cdk10, Cdk7, Cdkl2, Cdt1, Celf3, Cep135, Chchd2, Chd2, Chd8, Chit1, Clasp1, Cldn12, Cldn23, Clic1, Clic5, Cmtm3, Cnn3, Cnot10, Cog2, Col12a1,
Col28a1, Col4a1, Col4a3, Col4a4, Comtd1, Coq9, Corin, Cotl1, Cox4i1, Cpne7, Creb3l2, Crispld2, Csrp3, Cstf2t, Ctnna3, Cyb5b, Daam1, Dapp1, Dbi, Dcp1a, Dcp1b, Dcun1d1, Ddr2, Ddx1, Ddx18,
Ddx6, Dgkd, Dhrs3, Dhx35, Diras1, Disc1, Dlgap4, Dmap1, Dnajb4, Dnajc1, Dnajc4, Dnmt3a, Dnttip2, Dpagt1, Dpep1, Dpy19l4, Drd3, Drg2, Dst, Dus1l, DUSP13, Dym, Dync1h1, Dyrk1a, Dysf,
Ecd, Edem1, Eef1d, Eef2k, Egln1, Ehbp1l1, Eif3g, Eif4a2, Elf1, En1, Epb41l5, Erbb4, Ercc1, Ergic1, Etv1, Exoc6, Exosc4, Exosc6, Ezh2, Fanca, Fbxl17, Fbxl19, Fbxl8, Fbxo31, Fbxo36,
Fgf20, Fhl2, Fis1, Flvcr2, Fos, Foxl1, Foxp1, Frmd6, Fsd2, Fxn, G3bp2, Gabarap, Gadd45b, Galns, Galnt2, Gbe1, Gbf1, Ggn, Ghr, Gins2, Glis2, Gls, Glud1, Golga4, Got2,
Gpr108, Gpr22, Grap, Grhl1, Gria1, Grk4, Grm2, Gse1, Gtf2h4, Gtf2ird1, Gtpbp10, Gtpbp2, Hadha, Hbp1, Ppox, Hdac5, Hdlbp, Herpud2, Hes1, Hes7, Hipk3, Hira, Hirip3, Hivep1, Hk2,
Hltf, Hmcn1, Hnrnpl, Cpd, Hrh4, Hs6st1, Hsbp1, Hsd11b2, Hsd17b7, Hsp90ab1, Hspb6, Idh2, Ier2, Ier5, Ifit2, Ift56, Igf2bp2, Il12b, Il17rc, Immt, Ing1, Inhbb, Insig2, Irf8, Irs1,
Itgb1, Itpr1, Itsn2, Jam3, Josd2, Jph3, Kalrn, Katnal1, Kcne4, Kcng4, Kcnh2, Kcnh3, Elk3, Kcnip2, Kcnk1, Kcnk9, Kcns2, Kctd5, Kdelr3, Khsrp, Kif26b, Kif3c, Klf11, Klf15, Klf7,
Klhdc1, Klhdc4, Klhl18, Lamc1, Larp4, Lars2, Lbh, Lgr6, Lifr, Lima1, Lmod1, Lmod3, Lpp, Lrfn3, Lrp12, Lrp3, Lrrc61, Lrrfip1, Lsm4, Lsm5, Ltbp1, Lyar, Lysmd4, Magi1, Magi3,
Map1lc3b, Map4k1, Mapkapk2, Mapkapk5, Marcksl1, Marveld1, Mast4, Mdc1, Mdm4, Med13l, Med23, Med28, Med4, Mef2a, Memo1, Mettl8, Mettl9, Mgat4a, Mgat5, Mitd1, Mphosph6, Mpzl1, Mrfap1, Mrpl1, Mrpl11,
Mrpl28, Mrpl34, Mrpl39, Mrps16, Mrps25, Msrb3, Mtif3, Mtmr10, Mxd4, Mxi1, Myh7, Myog, Nap1l4, Nav1, Nckap1, Ncoa3, Ncstn, Ndufa12, Ndufaf1, Nedd4l, Nfasc, Nfat5, Nfib, Nfil3, Ninj2,
Nip7, Nkx2-5, Nobox, Nos3, Npas4, Nqo1, Nrap, Nrbf2, Nrp1, Nrp2, Nsl1, Nsmce2, Nsun4, Nt5c1b, Nt5c2, Ntn1, Ntn4, Nucks1, Nucleolin, Nuf2, Nufip1, Nup85, Ociad2, Odf1, Olfml2b,
Opa1, Opn3, Ormdl1, Ormdl3, Osbpl7, Osgin1, Pacsin1, Pafah2, Palld, Pam, Pard3, Pbx1, Pcdh7, Pcgf5, Pcolce, Pdcl3, Pde5a, Pdk4, Pdlim1, Pdlim5, Pemt, Per2, Pex3, Pfas, Pgbd5,
Pgls, Pgrmc2, Phldb1, Phldb2, Pias3, Pigc, Pigg, Pigl, Pik3cg, Pkia, Pkp2, Plau, Plek2, Plekha6, Plekhf1, Pogz, Poln, Polr2j, Polr3e, Pomp, Ppp1cb, Ppp1r11, Ppp1r12b, Ppp1r13l, Ppp1r14b,
Ppp1r15b, Ppp1r2, Ppp2r5a, Ppp3cb, Prim2, Prkag2, Prkag3, Prr14, Prrx1, Prss23, Psma6, Psmb3, Psmc2, Psmd1, Psmd4, Psmd5, Psmf1, Psmg3, Ptbp2, Ptges2, Ptk7, Ptn, Ptp4a2, Ptpn12, Ptpn21,
Ptprq, Ptrh2, Pum2, Pvr, Rab10, Rab11fip3, Rab33b, Rab3gap1, Rab4a, Rabep2, Rabgap1l, Rad54l2, Rag2, Rai1, Rasgef1b, Rasgrp3, Rasl11a, Rasl11b, Rbbp5, Rbbp8, Rbl1, Rbm24, Rbm34, Rbms3, Rbpms,
Rc3h1, Rcan2, Rexo4, Rfc4, Rfx5, Rgma, Rhbdd1, Rheb, Rhob, Rhou, Rhpn2, Riok2, Rnase4, Zfp36, Rnf4, Rnf44, Rnf5, Ror1, Rpe, Rpl10a, Rpl13, Rpl29, Rpl7l1, Rps17, Rras2,
Rsf1, Rsl1d1, Ruvbl1, Rxfp1, Ryr2, Scrg1, Scyl3, Sec22b, Sec24c, Sema4b, Setd6, Setx, Wbp4, Sfi1, Sgms1, Sh3gl1, Shb, Shroom3, Sipa1l2, Sirt3, Slain2, Slbp, Slc16a1, Slc16a12, Slc16a3,
Slc18a1, Slc1a3, Slc22a1, Slc25a16, Slc26a4, Slc33a1, Slc35f3, Slc35f5, Slc39a3, Slc39a7, Slc44a1, Slc4a1ap, Slc6a6, Slc7a1, Slc7a2, Slc7a7, Slc8a1, Smarca4, Smarcd3, Smc3, Smc6, Sncaip, Snrpd3, Snrpe, Sntb2, Sntg2,
Snx10, Snx17, Socs1, Sorbs2, Sorcs2, Sox6, Spink4, Spire2, Spr, Spty2d1, Srgap2, Srpk2, St3gal2, Stc1, Steap1, Stim1, Stim2, Stmn2, Stxbp6, Supt3, Swap70, Tacc1, Tacc3, Tbc1d14, Tbl1xr1,
Tbrg1, Tbxas1, Tcf25, Tfb2m, Tgfb2, Tk2, Tmed1, Tmed5, Tmem101, Tmem106c, Tmem107, Tmem11, Tmem128, Tmem145, Tmem163, Tmem177, Tmem18, Tmem183a, Tmem39b, Tmem41b, Tmem43, Tmem44, Tmem59, Tnnt2, Tomm40,
Top3a, Tor3a, Tra2a, Tram2, Trap1, Trappc2l, Trib2, Trim41, Trim55, Trim67, Tsc1, Tsga13, Ttc29, Ttc9c, Ttn, Tut1, Txndc11, Tyrp1, Ubap1, Ube2f, Ufc1, Ugdh, Ulk2, Unc45b, Unc50,
Unc5d, Usp10, Usp2, Usp30, Usp47, Utp3, Vapa, Vasn, Vcl, Vdac3, Vps52, Wdr75, Wdr77, Wee1, Wfdc1, Wsb2, Wwp1, Wwp2, Xirp1, Xpr1, Xrcc4, Yipf2, Ywhah, Zbtb32, Zc3h11a,
Zc3hav1l, Zc3hc1, Zcchc14, Zcchc2, Zdhhc6, Zeb2, Zfand2a, Zfand3, Pex1, Zfp90, Zfpm1, Zmiz1, Zranb3, Zzz3
